Organism: Homo sapiens
Source: Enrichr library Rummagene signatures
Set type: gene sets mined from supplementary tables of open-access papers
Resource: https://rummagene.com/

Labelled up (18):
FANCA, PLCL2, NEK11, EFTUD2, CREB5, RPS9, ZC3HC1, LMF1, RNF10, RPL39, BAX, GNL3, TNC, AGPAT3, GLIS3, ATOX1, DUSP22, STARD9

Gene list: PMC8446459-Table 1.docx-3-Supplementary Table 4 Top 10 Up Expressed circRNAs Among NBT LGG And HGG 7
Study: PMC8446459
